secretory vesicle
Xenopus laevis, Gene Ontology annotations

A cytoplasmic, membrane bound vesicle that is capable of fusing to the plasma membrane to release its contents into the extracellular space.

Identifier: GO:0099503
Parent terms: is a cytoplasmic vesicle
Child terms with annotated genes: secretory granule (61); exocytic vesicle (67)
Aspect: cellular component
Evidence codes: IEA electronic annotation

Genes annotated directly: located in, IEA (11):
app.L, app.S, atp8a1.L, atp8a1.S, dmxl1.L, dmxl2.L, dmxl2.S, ncstn.L, ncstn.S, stx7.L, syt7.L

Further genes annotated to more specific terms (123):
amph.L anxa4.L anxa4.S astl2b.L astl2d.3.L astl2d.L astl2e.2.L astl2g.L astl3c.L atp6ap2.L atp6ap2.S atp6v0a1.L atp6v0a1.S atp6v0c.L atp6v0c.S atp6v1b2.L atp6v1b2.S bcl2l1.S cadps.L calr.L calr.S calr3.L chga.L chga.S chgb.L
chgb.S clu.L cops4.L cops5.L cops5.S cyb561.L dbh.S dld.L dld.S dnajc5.S dnm1.S dnm1l.L dnm1l.S dtnbp1.L dtnbp1.S golga1.L golga1.S hexb.L itln1.L lamp5.S mff.S morn3.L morn3.S myh9.L myh9.S
npy.S pcsk1.S ptprd.L ptprd.S ptprn.L ptprn.S ptprn2.S ptprs.S rab11fip5.L rab2a.S rab2b.L rab2b.S rab3d.L rab3d.S rabac1.L rabac1.S racgap1.L racgap1.S rogdi.L rogdi.S rph3a.S scamp5.2.L scamp5.2.S scg2.L scg2.S
scg5.L scg5.S scnn1a.L scnn1a.S slc17a5.L slc17a5.S slc17a6.S slc17a7.L slc17a7.S slc17a8.L slc17a8.S slc17a9.L slc17a9.S slc30a2.L slc30a2.S slc30a3.L slc30a8.L slc32a1.S snapin.L snapin.S stx1a.L sv2a.L sv2a.S sv2b.L sv2b.S
sv2c.L sv2c.S svop.L syn1.S syn2.L syn2.S syn3.L syp.L syp.S sypl1.L sypl2.S syt1.S syt12.S syt5.L tll2l.L tmem163.L tmem163.S tmem230.L tmem230.S trim9.L trim9.S vamp2.L zpbp2.L
